angiotensin type II receptor activity (GO:0004945)
Mus musculus, miEAA, GO Annotations indirect mature

microRNAs (29):
- mmu-miR-5125
- mmu-miR-466j
- mmu-miR-210-3p
- mmu-miR-466h-5p
- mmu-miR-129-1-3p
- mmu-miR-3085-3p
- mmu-miR-105
- mmu-miR-3110-5p
- mmu-miR-466d-5p
- mmu-miR-129-5p
- mmu-miR-466k
- mmu-miR-467a-5p
- mmu-miR-3064-3p
- mmu-miR-339-5p
- mmu-miR-3065-5p
- mmu-miR-3064-5p
- mmu-miR-1896
- mmu-miR-669m-5p
- mmu-miR-466i-5p
- mmu-miR-466m-5p
- mmu-miR-466n-5p
- mmu-miR-466f
- mmu-miR-5098
- mmu-miR-292a-3p
- mmu-miR-670-5p
- mmu-miR-696
- mmu-miR-155-5p
- mmu-miR-290a-3p
- mmu-miR-129-2-3p
